# CENPB (centromere protein B)

Organism: Homo sapiens
Source: ChEA3 tissue library, other lower GI
Content: genes co-expressed with the factor in samples of this tissue

Co-expressed genes (300):
GNB2, SART1, MED16, MAF1, ARF5, UBXN6, FAM234A, BSG, PPP2R1A, FKBP8, NELFB, FAM89B, PTGES2, UBE2M, MCRS1, PLOD3, PGLS, MAP1S, LMF2, GPX4, IDH2, PPP1R14B, STUB1, CTDNEP1, EDF1,
RPS28, METTL26, PKN1, SSBP4, CDC37, BTBD2, RALY, HM13, BRD4, ABCF1, VPS28, PTPA, RPS15, GPS1, RFX1, RHBDD2, SF3B2, CLTB, SLC75A1, PSMC5, ARFGAP2, AURKAIP1, EIF1, ARHGDIA, HSF1,
NR1H2, CISD3, PSMC3, AUP1, RHOC, CD63, TIMM44, COPE, RELA, PRPF6, COX4I1, PRKCSH, SSU72, MZT2B, TUFM, FAU, SELENOW, TLE5, PQBP1, SGTA, OAZ1, RBCK1, ADRM1, IDH3G, MED25,
BCAP31, PDAP1, NDUFB10, MCRIP1, NAA10, FASTK, GUK1, PI4KB, PSMD4, HYAL2, DDX54, CSNK2B, CNPY3, YIPF2, EIF3C, TRIR, RPL36, TECR, TCF25, NAPA, GADD45GIP1, PPDPF, BCKDK, CLPP, SSR4,
TADA3, MBD3, OTUB1, MRPL41, EEF1D, COX5B, HMG20B, YIPF3, RPL27A, MAP2K7, ATP5F1D, ZNF598, TMEM219, RBM10, COX6A1, CARD19, GSTP1, CST3, MOB3A, PHPT1, NDUFB9, GIPC1, CORO1B, VARS1, PLEKHM2,
PTOV1, SHARPIN, ZNHIT1, MYO1C, NCAPH2, MAN1B1, MRPL38, DHX30, NME3, PSMA7, VKORC1, GFUS, MAP1LC3A, KDELR1, MRPS26, CD99, USF2, MYDGF, MPG, UBE2J2, FKBP2, LMAN2, CHID1, NUDC, SLC25A39,
ELOB, MZT2A, PRMT1, DDX41, GPR108, KRTCAP2, CLPTM1L, SLC25A6, EIF3G, COPS6, DDX56, MAP2K2, TBCB, CLTA, NDUFB8, SCYL1, DNTTIP1, SEZ6L2, TBL3, RBM42, TPRA1, SF3B4, DYNLRB1, TMEM129, RPS9,
RNH1, NT5C, MED19, FAM50A, RPS19BP1, TRAPPC5, PACS2, CIAO3, CFL1, ATAD3A, S100A13, GSTO1, UQCRQ, RAB11B, NDUFA13, RPL29, RPS21, CCDC124, ARPC1B, OST4, SPPL2B, ARL8A, ATP6V0C, UQCR11, NMT1,
RPL37, GNAI2, POLR2L, NME2, POLR2E, GPAA1, SCAF1, MIF, RABAC1, CHLSN, WDR13, SLC66A2, RRAS, HSPB1, RPL19, NDUFB7, PRR14, PSME1, DYNLL1, YIF1A, ABCB8, SH3BGRL3, RPL36AL, GTF2F1, NAXE,
CAPN1, RUVBL2, PLD3, UCK1, ARL2, NDUFS8, NUP62, USP11, ATP5MF, DPP7, SMARCA4, COX8A, NDUFS7, MICOS13, POLRMT, SSNA1, MTG1, MLST8, C19orf25, MRPS12, BBLN, RPP21, FASTKD4, PDCD5, SORBS3,
DMWD, NDUFS6, HSPBP1, XRCC1, BANF1, CHMP2A, RRP1, AP2S1, SCAND1, ISYNA1, DDX27, NDUFA2, PTPN23, PRELID1, TRAPPC1, UQCRC1, TRMT112, NELFE, UBL5, METRN, COX7A2, ANTKMT, FAAP20, FAM32A, BLOC1S1,
ROMO1, S100A16, UBXN1, HMOX2, INTS11, SNRPB, KIF22, PIAS4, HNRNPM, SLC52A2, NSMF, DDRGK1, SIGIRR, MRPL52, EMC10, PRDX5, CXXC5, CLASRP, FIS1, APRT, NDUFB11, CIAO2B, BRD3, RPL18A, COX7C
